Relations of Homo sapiens FAM24B in curated interaction databases, through Pathway Commons

FAM24B interacts with ALDH1A3 (BioGRID) [PMID 33961781]; AMY1A (BioGRID) [PMID 33961781]; AMY1B (BioGRID) [PMID 33961781]; AMY1C (BioGRID) [PMID 33961781]; ANXA1 (BioGRID) [PMID 33961781]; ANXA3 (BioGRID) [PMID 33961781]; ARFGAP2 (BioGRID) [PMID 33961781]; BLVRB (BioGRID) [PMID 33961781]; CAPG (BioGRID) [PMID 33961781]; CAVIN1 (BioGRID) [PMID 33961781]; CHORDC1 (BioGRID) [PMID 33961781]; CLRN1 (IntAct/BioGRID) [PMID 32296183]; CRABP2 (BioGRID) [PMID 33961781]; CYRIB (BioGRID) [PMID 33961781]; EEF1A2 (BioGRID) [PMID 33961781]; EHD2 (BioGRID) [PMID 33961781]; EIF4G2 (BioGRID) [PMID 33961781]; FAM3C (BioGRID) [PMID 33961781]; FEN1 (BioGRID) [PMID 33961781]; GALE (BioGRID) [PMID 33961781]; H2AC21 (BioGRID) [PMID 33961781]; H2BC11 (BioGRID) [PMID 33961781]; HMGCS1 (BioGRID) [PMID 33961781]; HPCAL1 (BioGRID) [PMID 33961781]; HSBP1 (BioGRID) [PMID 33961781].
FAM24B interacts with IL18 (BioGRID) [PMID 33961781]; ITGB4 (BioGRID) [PMID 33961781]; ITPRID2 (BioGRID) [PMID 33961781]; LASP1 (BioGRID) [PMID 33961781]; LEUTX (IntAct/BioGRID) [PMID 32296183]; LGALS1 (BioGRID) [PMID 33961781]; MACROH2A1 (BioGRID) [PMID 33961781]; MYOF (BioGRID) [PMID 33961781]; NARS1 (BioGRID) [PMID 33961781]; NME2 (BioGRID) [PMID 33961781]; PAK2 (BioGRID) [PMID 33961781]; PAPSS1 (BioGRID) [PMID 33961781]; PDCD10 (BioGRID) [PMID 33961781]; PDP1 (BioGRID) [PMID 33961781]; PHKA1 (BioGRID) [PMID 33961781]; PLEC (BioGRID) [PMID 33961781]; PLIN3 (BioGRID) [PMID 33961781]; PLS1 (BioGRID) [PMID 33961781]; POTEF (BioGRID) [PMID 33961781]; PSMD5 (BioGRID) [PMID 33961781]; PTPN23 (BioGRID) [PMID 33961781]; RBP1 (BioGRID) [PMID 33961781]; S100A4 (BioGRID) [PMID 33961781]; SERPINB1 (BioGRID) [PMID 33961781]; SERPINB9 (BioGRID) [PMID 33961781].
FAM24B interacts with SHTN1 (BioGRID) [PMID 33961781]; TES (BioGRID) [PMID 33961781]; TOMM34 (BioGRID) [PMID 33961781]; TRIM25 (BioGRID) [PMID 33961781]; TSC22D1 (BioGRID) [PMID 33961781]; TXNL1 (BioGRID) [PMID 33961781]; UHRF1 (BioGRID) [PMID 33961781]; VAMP3 (BioGRID) [PMID 33961781]; ZNF622 (BioGRID) [PMID 33961781].